# Spinocerebellar ataxia type 27B

Organism: Homo sapiens
Source: Orphanet rare diseases and associated genes

Associated genes (1):
- FGF14 (fibroblast growth factor 14): disease-causing germline mutation(s), PMID:36516086

Identifier: ORPHA:675216
Parent terms: is a Autosomal dominant cerebellar ataxia type I
